amnestic disorder
Xenopus tropicalis, Alliance of Genome Resources disease annotations

A cognitive disorder where the memory is disturbed or lost and involves the loss of memories previously established, loss of the ability to create new memories, or loss of the ability to learn new information.

Identifier: DOID:10914
Synonyms: amnesia; amnesia memory loss; amnesias; Amnestic State; amnestic syndrome; Global Amnesia
Parent terms: is a cognitive disorder; is a Memory Disorders
Child terms with annotated genes: retrograde amnesia (1); Alcohol Amnestic Disorder (2)
Evidence codes: IEA electronic annotation

Associated genes (13):
- bche (butyrylcholinesterase): implicated via orthology, IEA based on Bche (Rno)
- bdnf (brain-derived neurotrophic factor): marker via orthology, IEA based on Bdnf (Rno)
- cartpt (CART prepropeptide): marker via orthology, IEA based on Cartpt (Rno)
- creb1 (cAMP responsive element binding protein 1): implicated via orthology, IEA based on Creb1 (Rno)
- gja1 (gap junction protein alpha 1): implicated via orthology, IEA based on Gja1 (Rno)
- hrh3 (histamine receptor H3): implicated via orthology, IEA based on Hrh3 (Rno)
- htr7 (5-hydroxytryptamine (serotonin) receptor 7, adenylate cyclase-coupled): implicated via orthology, IEA based on Htr7 (Rno)
- irs1 (insulin receptor substrate 1): implicated via orthology, IEA based on chico (Dme)
- irs2 (insulin receptor substrate 2): implicated via orthology, IEA based on chico (Dme)
- irs4 (insulin receptor substrate 4): implicated via orthology, IEA based on chico (Dme)
- LOC100494295 (cholinesterase): implicated via orthology, IEA based on Bche (Rno)
- mapt (microtubule associated protein tau): implicated via orthology, IEA based on MAPT (Hsa), tau (Dme)
- ppargc1a (PPARG coactivator 1 alpha): marker via orthology, IEA based on Ppargc1a (Rno)

Further genes annotated to more specific terms (3):
- avp (arginine vasopressin)
- pomc (proopiomelanocortin)
- ptgs2 (prostaglandin-endoperoxide synthase 2)
